GO term: positive regulation of maintenance of mitotic sister chromatid cohesion, centromeric
Species: Rattus norvegicus
Database: Gene Ontology annotations
Description: Any process that activates or increases the frequency, rate or extent of maintenance of mitotic sister chromatid cohesion in the centromeric region.
Identifier: GO:2000720
Synonyms: positive regulation of maintenance of centromeric mitotic sister chromatin cohesion; positive regulation of maintenance of mitotic sister chromatin cohesion at centromere; positive regulation of maintenance of sister chromatin cohesion at centromere at mitosis
Parent terms: is a positive regulation of maintenance of mitotic sister chromatid cohesion; is a regulation of maintenance of mitotic sister chromatid cohesion, centromeric
Regulates: positively regulates maintenance of mitotic sister chromatid cohesion, centromeric
Aspect: biological process
Evidence codes: IEA electronic annotation; ISO sequence orthology

Genes annotated directly (1):
- Bub1 (BUB1 mitotic checkpoint serine/threonine kinase): involved in, IEA; ISO
